Organism: Dictyostelium discoideum
Source: Gene Ontology annotations
Aspect: biological process
Evidence codes: IEA electronic annotation

Genes annotated directly (1):
- DDB_G0285899 (alanine aminotransferase): involved in, IEA

GO term: L-alanine catabolic process
The chemical reactions and pathways resulting in the breakdown of L-alanine.
Identifier: GO:0042853
Synonyms: L-alanine breakdown; L-alanine catabolism; L-alanine degradation
Parent terms: is a amino acid catabolic process; is a proteinogenic amino acid catabolic process
